Organism: Homo sapiens
Source: ChEA3 tissue library, colon
Content: genes co-expressed with the factor in samples of this tissue

Co-expressed genes (300):
FRYL, ZNF808, CHD9, AKAP9, NCOR1, VPS13D, FMN1, BAZ2B, KMT2C, USF3, PLCE1, MON2, BLTP1, FGD4, SPG11, ZNF141, SYNE2, INO80D, DMXL1, SULT1B1, VPS13C, SYTL2, SLC35A3, TNRC6B, RABGAP1L,
ANK3, ANKRD12, PCLO, ATAD2B, RALGAPA1, SACK1B, EXPH5, PPARGC1A, KDM4C, RC3H1, SLC30A4, XRN1, FAM135A, DIAPH2, NCOA2, A1CF, ZNF292, NRIP1, USP53, DENND1B, ZNF814, MAGI3, ATP8A1, PRELID2, RASEF,
NR3C2, NR5A2, ZNF254, BIRC6, KIF16B, SATB2, NDUFS1, PLD1, SCAF11, MCTP2, PGGT1B, SMG1, ABCA5, SNX13, ARFGEF1, ASH1L, DSC2, LCOR, PRR14L, ARID1B, ZZEF1, PAG1, BRD10, KMT2E, GCC2,
ZNF701, UBN2, RP11-631M6.3, NAPEPLD, RREB1, ZNF841, ACOX1, TTC39B, ERBIN, PPARA, ADGRL3, XIAP, MYO9A, ZFC3H1, AKAP13, NIPBL, GK5, PATJ, SLC41A2, ZNF417, NBEAL1, DYRK2, PPP2R3A, ARID2, MAP3K13,
PHC3, SMG1P4, SLC35F5, ZNF440, ZNF462, CRYBG1, SLC4A4, PHLPP2, KIAA1671, CENPC, SPPL2A, SMG1P5, MGAT4A, PHF3, PRLR, KIF13B, ZNF780B, SEMA5A, DMXL2, CD2AP, GOLGB1, SCAPER, CYP3A5, LRIG2, PPARGC1B,
GAB1, HDAC1P1, TLN2, SECISBP2L, SOS2, GOLGA4, ATP10B, PANK3, UTRN, ATP8B1, ABCA10, MIER1, BRWD1, PLA2R1, CLMN, CEP350, RAPGEF5, UBR2, ZDHHC21, MARVELD2, SPDYE16, CCDC186, NHLRC2, ZNF737, ZBTB38,
ZNF33A, CARMIL1, AFF1, FZD5, CAST, SNAPC3, PBRM1, ARHGEF38, ATF7IP, CNTN3, EVI5, CA13, HYCC2, ZNF326, SMG1P3, LRRTM2, IQGAP2, IFNK, RALGAPA2, DGKH, DNAH7, LRRC19, ZNF28, DNAJC16, ZNF407,
IYD, GDAP2, ARHGAP32, TMEM170A, STXBP5, TACC2, ZNF44, PUS10, SLC26A2, CTD-2245F17.3, SH3D19, LCORL, FNIP2, SHPRH, VPS13A, NOTCH2NLA, ZNF264, EEA1, CYP4V2, HECTD4, WDR7, ZNF460, ZNF652, AFDN, PEAK1,
DICER1, HTR4, DNAJC13, FARP2, RP11-203L2.3, DOP1A, PPIP5K2, MAML2, ARHGAP26, PSD3, ZNF708, SHROOM3, BPTF, MECOM, INSR, B4GALNT2, PTPRK, CPEB3, FMO5, TOGARAM1, TLK1, TLCD2, SYCP3, TBL1XR1, TMEM168,
CRYBG3, NF1, NAALADL2, HERC4, DOCK1, CH17-472G23.4, CNOT2, VPS13B, BOD1L1, ACVR1C, HERC1, NXPE1, EPS15, PEX26, MYSM1, MPV17L, SETD2, CTNND1, CFTR, RBM47, TRPM7, PAWR, PURA, NFIA, ZNF736,
ZNF43, FSIP2, LNPEP, SPTBN1, ZNF611, GIPC2, SLC2A13, PLCH1, ARHGAP5, ABHD18, SCIN, VCPIP1, APC, HELZ, CYP20A1, SYTL4, SEMA6A, INSYN2A, HMBOX1, FBXL20, ZNF681, EDEM3, RP11-172C16.4, ANKHD1, GS1-165B14.2,
RNFT1P2, PTPRD, MAPKAPK5, GPRIN3, DENND4C, DOCK5, ACOT11, LPP, FHIP1A, TET2, LMBRD2, TEP1, BCL2, SETDB2, SH3BGRL2, ALMS1, KAT6B, AKAP5, BRWD3, AP000769.1, TMEM131, ANKRD17, ZKSCAN1, GPR82, EPC1

Transcription factor: ZNF91 (zinc finger protein 91)
